# positive regulation of chemokine production

Organism: Sus scrofa
Source: Gene Ontology annotations
Aspect: biological process
Evidence codes: IEA electronic annotation; ISS sequence or structural similarity

Any process that activates or increases the frequency, rate, or extent of chemokine production.

Genes annotated directly (1):
- F2RL1 (F2R like trypsin receptor 1): involved in, ISS; IEA

Genes annotated directly: involved in, IEA (26):
- ADAM17 (ADAM metallopeptidase domain 17)
- AGER (advanced glycosylation end-product specific receptor)
- AIRE (autoimmune regulator)
- ALOX15B (arachidonate 15-lipoxygenase type B)
- APP (amyloid beta precursor protein)
- C5 (complement C5)
- CD74 (CD74 molecule)
- CHIA (chitinase acidic)
- CSF1R (colony stimulating factor 1 receptor)
- EGR1 (early growth response 1)
- HAVCR2 (hepatitis A virus cellular receptor 2)
- IFNG (interferon gamma)
- IL33 (interleukin 33)
- IL33R (interleukin 33 receptor)
- IL6 (interleukin 6)
- IL7 (interleukin 7)
- LPL (lipoprotein lipase)
- PYCARD (PYD and CARD domain containing)
- SELENOK (selenoprotein K)
- TLR2 (toll like receptor 2)
- TLR3 (toll like receptor 3)
- TLR4 (toll like receptor 4)
- TLR7 (toll like receptor 7)
- TLR9 (toll like receptor 9)
- TNF (tumor necrosis factor)
- WNT5A (Wnt family member 5A)

Further genes annotated to more specific terms (15):
- ADCYAP1 (adenylate cyclase activating polypeptide 1)
- ADIPOQ (adiponectin, C1Q and collagen domain containing)
- AZU1 (azurocidin 1)
- CLEC7A (C-type lectin domain containing 7A)
- DHX35 (DEAH-box helicase 35)
- IL17F (interleukin 17F)
- IL17RA (interleukin 17 receptor A)
- MAVS (mitochondrial antiviral signaling protein)
- MIF (macrophage migration inhibitory factor)
- OAS1 (2'-5'-oligoadenylate synthetase 1)
- SYK (spleen associated tyrosine kinase)
- TGFB1 (transforming growth factor beta 1)
- TICAM2 (TIR domain containing adaptor molecule 2)
- TIRAP (TIR domain containing adaptor protein)
- TWIST1 (twist family bHLH transcription factor 1)

Identifier: GO:0032722
Synonyms: up regulation of chemokine production; up-regulation of chemokine production; upregulation of chemokine production
Parent terms: is a positive regulation of cytokine production; is a regulation of chemokine production
Regulates: positively regulates chemokine production
Child terms with annotated genes: positive regulation of fractalkine production (1); positive regulation of monocyte chemotactic protein-1 production (6); positive regulation of chemokine (C-C motif) ligand 5 production (3); positive regulation of IP-10 production (2); positive regulation of chemokine (C-X-C motif) ligand 1 production (2); positive regulation of chemokine (C-X-C motif) ligand 2 production (6)
